chenodeoxycholic acid
Homo sapiens, DSigDB

Evidence: approved drug, PubChem bioassay activity

Targets (6):
- PLA2G1B (phospholipase A2 group IB)
- GPBAR1 (G protein-coupled bile acid receptor 1): EC50 6.71 uM; EC50 10.29 uM; EC50 30.0 uM
- AR (androgen receptor): Potency 12.7448 uM
- NR1I2 (nuclear receptor subfamily 1 group I member 2)
- TARDBP (TAR DNA binding protein): Potency 22.3872 uM
- NR1H4 (nuclear receptor subfamily 1 group H member 4): EC50 3.4 uM; EC50 3.5 uM; EC50 8.66 uM; EC50 11.7 uM
